microRNA set: voltage-gated potassium channel complex (GO:0008076)
Species: Homo sapiens
Database: miEAA, GO Annotations indirect mature

microRNAs (742):
hsa-miR-6793-3p, hsa-miR-6756-3p, hsa-miR-4275, hsa-miR-550a-3-5p, hsa-miR-4529-3p, hsa-miR-548ak, hsa-miR-6849-3p, hsa-miR-4426, hsa-miR-4652-3p, hsa-miR-3201, hsa-miR-6752-3p, hsa-miR-7151-3p, hsa-miR-548w, hsa-miR-3682-5p, hsa-miR-374a-3p, hsa-miR-548aa, hsa-miR-501-3p, hsa-miR-4438, hsa-miR-634, hsa-miR-185-5p, hsa-miR-4524b-3p, hsa-miR-3922-3p, hsa-miR-675-3p, hsa-miR-4749-3p, hsa-miR-6771-3p,
hsa-miR-3672, hsa-miR-6878-3p, hsa-miR-5009-5p, hsa-miR-6072, hsa-miR-497-3p, hsa-miR-1292-3p, hsa-miR-1304-5p, hsa-miR-520a-5p, hsa-miR-21-5p, hsa-miR-4731-5p, hsa-miR-7111-5p, hsa-miR-548x-5p, hsa-miR-4505, hsa-miR-4666a-5p, hsa-miR-548v, hsa-miR-376b-3p, hsa-miR-4525, hsa-miR-6089, hsa-miR-7114-3p, hsa-miR-7843-5p, hsa-miR-544b, hsa-miR-5583-3p, hsa-miR-3170, hsa-miR-6831-5p, hsa-miR-548t-3p,
hsa-miR-6851-5p, hsa-miR-3910, hsa-miR-4770, hsa-miR-4267, hsa-miR-548ay-5p, hsa-miR-3675-3p, hsa-miR-324-5p, hsa-miR-4723-3p, hsa-miR-6716-5p, hsa-miR-1-3p, hsa-miR-6785-5p, hsa-miR-548j-5p, hsa-miR-6736-3p, hsa-miR-3667-3p, hsa-miR-6127, hsa-miR-4755-5p, hsa-miR-3613-3p, hsa-miR-6792-3p, hsa-miR-6727-3p, hsa-miR-619-5p, hsa-miR-129-2-3p, hsa-miR-4444, hsa-miR-211-5p, hsa-miR-582-5p, hsa-miR-302b-3p,
hsa-miR-203a-3p, hsa-miR-548bb-5p, hsa-miR-4428, hsa-miR-493-3p, hsa-miR-3666, hsa-miR-519d-3p, hsa-miR-616-5p, hsa-miR-6506-5p, hsa-miR-4778-3p, hsa-miR-1468-3p, hsa-miR-500a-3p, hsa-miR-2392, hsa-miR-124-3p, hsa-miR-6830-3p, hsa-miR-3190-3p, hsa-miR-1199-5p, hsa-miR-153-5p, hsa-miR-194-3p, hsa-miR-511-3p, hsa-miR-4676-5p, hsa-miR-6852-5p, hsa-miR-34a-5p, hsa-miR-3149, hsa-miR-3678-3p, hsa-miR-4645-5p,
hsa-miR-6074, hsa-miR-4784, hsa-miR-6803-3p, hsa-miR-4433b-3p, hsa-miR-1286, hsa-miR-548aj-5p, hsa-miR-512-3p, hsa-miR-4714-3p, hsa-miR-6868-3p, hsa-miR-367-3p, hsa-miR-455-3p, hsa-miR-6817-3p, hsa-miR-4647, hsa-miR-520b-3p, hsa-miR-1250-3p, hsa-miR-5194, hsa-miR-135b-3p, hsa-miR-378c, hsa-miR-520e-3p, hsa-miR-183-5p, hsa-miR-6790-3p, hsa-miR-526b-5p, hsa-miR-548as-5p, hsa-miR-6735-5p, hsa-miR-6514-3p,
hsa-miR-4710, hsa-miR-7-5p, hsa-miR-5580-3p, hsa-miR-6870-5p, hsa-miR-7515, hsa-miR-372-5p, hsa-miR-548ad-5p, hsa-miR-26b-3p, hsa-miR-26b-5p, hsa-miR-6795-3p, hsa-miR-6081, hsa-miR-339-5p, hsa-miR-8082, hsa-miR-636, hsa-miR-6855-5p, hsa-miR-1305, hsa-miR-1233-3p, hsa-miR-17-5p, hsa-miR-212-3p, hsa-miR-143-5p, hsa-miR-6130, hsa-miR-1271-3p, hsa-miR-4757-5p, hsa-miR-1825, hsa-miR-7977,
hsa-miR-372-3p, hsa-miR-5695, hsa-miR-144-5p, hsa-miR-106a-5p, hsa-miR-139-5p, hsa-miR-7113-3p, hsa-miR-1976, hsa-miR-143-3p, hsa-miR-520g-3p, hsa-miR-6134, hsa-miR-548ah-5p, hsa-miR-454-3p, hsa-miR-3153, hsa-miR-548b-5p, hsa-miR-513c-3p, hsa-miR-548f-3p, hsa-miR-609, hsa-miR-548i, hsa-miR-559, hsa-miR-6505-5p, hsa-miR-3157-5p, hsa-miR-6867-5p, hsa-miR-4722-5p, hsa-miR-216b-5p, hsa-miR-520c-3p,
hsa-miR-6079, hsa-miR-3148, hsa-miR-7974, hsa-miR-4707-3p, hsa-miR-509-3-5p, hsa-miR-6088, hsa-miR-885-3p, hsa-miR-223-5p, hsa-miR-3646, hsa-miR-215-5p, hsa-miR-7-2-3p, hsa-miR-122-3p, hsa-miR-99b-5p, hsa-miR-520d-3p, hsa-miR-514a-3p, hsa-miR-6893-3p, hsa-miR-1343-3p, hsa-miR-4430, hsa-miR-1248, hsa-miR-4789-5p, hsa-miR-2276-5p, hsa-miR-6728-5p, hsa-miR-6811-3p, hsa-miR-371b-5p, hsa-miR-625-5p,
hsa-miR-4436b-3p, hsa-miR-2115-3p, hsa-miR-526b-3p, hsa-miR-6721-5p, hsa-miR-6753-5p, hsa-miR-4537, hsa-miR-6836-3p, hsa-miR-3139, hsa-miR-125b-5p, hsa-miR-376a-3p, hsa-miR-6715b-3p, hsa-miR-660-3p, hsa-miR-3150b-3p, hsa-miR-6085, hsa-miR-3937, hsa-miR-5000-3p, hsa-miR-1288-3p, hsa-miR-513b-3p, hsa-miR-4999-3p, hsa-miR-651-3p, hsa-miR-302e, hsa-miR-5702, hsa-miR-2116-3p, hsa-miR-567, hsa-miR-6884-3p,
hsa-miR-6873-3p, hsa-miR-4448, hsa-miR-4673, hsa-miR-4679, hsa-miR-489-3p, hsa-miR-450b-5p, hsa-miR-613, hsa-miR-1914-3p, hsa-miR-6509-5p, hsa-miR-4747-3p, hsa-miR-7108-3p, hsa-miR-4750-3p, hsa-miR-497-5p, hsa-miR-106b-5p, hsa-miR-514b-3p, hsa-miR-6823-3p, hsa-miR-6782-5p, hsa-miR-1294, hsa-miR-7110-3p, hsa-miR-1277-5p, hsa-miR-4516, hsa-miR-640, hsa-miR-510-3p, hsa-miR-3649, hsa-let-7g-3p,
hsa-miR-6747-3p, hsa-miR-6783-5p, hsa-miR-6730-5p, hsa-miR-7106-5p, hsa-miR-4418, hsa-miR-4434, hsa-miR-3934-5p, hsa-miR-3941, hsa-miR-502-3p, hsa-miR-6809-3p, hsa-miR-125a-3p, hsa-miR-1262, hsa-miR-6077, hsa-miR-6749-3p, hsa-miR-4281, hsa-miR-767-5p, hsa-miR-548ar-5p, hsa-miR-24-3p, hsa-miR-3908, hsa-miR-6778-3p, hsa-miR-8088, hsa-miR-4252, hsa-miR-548a-3p, hsa-miR-301b-3p, hsa-miR-20a-5p,
hsa-miR-6733-5p, hsa-miR-4638-5p, hsa-miR-4316, hsa-miR-4313, hsa-miR-3119, hsa-miR-4287, hsa-miR-574-5p, hsa-miR-3664-3p, hsa-miR-548f-5p, hsa-miR-584-5p, hsa-miR-1205, hsa-miR-1290, hsa-miR-4510, hsa-miR-5196-3p, hsa-miR-371a-5p, hsa-miR-140-3p, hsa-miR-204-3p, hsa-miR-302a-3p, hsa-miR-6069, hsa-miR-6751-3p, hsa-miR-5681a, hsa-miR-3622b-3p, hsa-miR-2682-3p, hsa-miR-1253, hsa-miR-6499-3p,
hsa-miR-6715b-5p, hsa-miR-744-3p, hsa-miR-548c-3p, hsa-miR-373-5p, hsa-miR-1267, hsa-miR-4768-3p, hsa-miR-20a-3p, hsa-miR-3117-5p, hsa-miR-3671, hsa-miR-148b-3p, hsa-miR-136-5p, hsa-miR-130b-3p, hsa-miR-548o-5p, hsa-miR-3127-3p, hsa-miR-7161-5p, hsa-miR-16-5p, hsa-miR-363-3p, hsa-miR-374b-5p, hsa-miR-378a-3p, hsa-miR-4655-5p, hsa-miR-302c-3p, hsa-miR-642a-5p, hsa-miR-1306-5p, hsa-miR-1200, hsa-miR-5692c,
hsa-miR-4498, hsa-miR-548g-5p, hsa-miR-519a-3p, hsa-miR-192-3p, hsa-miR-4753-3p, hsa-miR-144-3p, hsa-miR-548au-5p, hsa-miR-708-5p, hsa-miR-520f-3p, hsa-miR-1304-3p, hsa-miR-2114-3p, hsa-miR-3194-5p, hsa-miR-1275, hsa-miR-5699-5p, hsa-miR-296-3p, hsa-miR-548ap-5p, hsa-miR-627-3p, hsa-miR-543, hsa-miR-4534, hsa-miR-4708-5p, hsa-miR-511-5p, hsa-miR-7850-5p, hsa-miR-30a-5p, hsa-miR-486-3p, hsa-miR-6821-5p,
hsa-miR-9-5p, hsa-miR-7848-3p, hsa-miR-548d-5p, hsa-miR-6797-5p, hsa-miR-4646-5p, hsa-miR-1224-3p, hsa-miR-548am-5p, hsa-miR-5006-3p, hsa-miR-4743-3p, hsa-miR-6832-5p, hsa-miR-575, hsa-miR-637, hsa-miR-32-5p, hsa-miR-548bb-3p, hsa-miR-4469, hsa-miR-663b, hsa-miR-601, hsa-miR-570-3p, hsa-miR-4284, hsa-miR-5582-3p, hsa-miR-6864-3p, hsa-miR-6759-3p, hsa-miR-221-5p, hsa-miR-548ar-3p, hsa-miR-4307,
hsa-miR-4257, hsa-miR-181d-3p, hsa-miR-1269b, hsa-miR-103a-3p, hsa-miR-6744-3p, hsa-miR-5089-5p, hsa-miR-8073, hsa-miR-587, hsa-miR-1273h-3p, hsa-miR-297, hsa-miR-1228-3p, hsa-miR-6504-3p, hsa-miR-4295, hsa-miR-1307-3p, hsa-miR-525-5p, hsa-miR-4802-5p, hsa-miR-7108-5p, hsa-miR-1269a, hsa-miR-342-3p, hsa-miR-4455, hsa-miR-301a-3p, hsa-miR-6861-5p, hsa-miR-5010-5p, hsa-miR-571, hsa-miR-6851-3p,
hsa-miR-33a-5p, hsa-miR-6770-5p, hsa-miR-6776-5p, hsa-miR-92a-3p, hsa-miR-210-3p, hsa-miR-8087, hsa-miR-4766-3p, hsa-miR-645, hsa-miR-378d, hsa-miR-939-3p, hsa-miR-7155-5p, hsa-miR-5197-5p, hsa-miR-378f, hsa-miR-619-3p, hsa-miR-1225-3p, hsa-miR-4668-5p, hsa-miR-190a-3p, hsa-miR-758-5p, hsa-miR-6814-5p, hsa-miR-378b, hsa-miR-552-5p, hsa-miR-449c-5p, hsa-miR-450b-3p, hsa-miR-6742-3p, hsa-miR-889-5p,
hsa-miR-548c-5p, hsa-miR-129-5p, hsa-miR-4639-5p, hsa-miR-4290, hsa-miR-6503-3p, hsa-miR-4793-3p, hsa-miR-548d-3p, hsa-miR-149-3p, hsa-miR-769-3p, hsa-miR-3116, hsa-miR-6747-5p, hsa-miR-4663, hsa-miR-28-5p, hsa-miR-4473, hsa-miR-5003-3p, hsa-miR-4685-3p, hsa-miR-7702, hsa-miR-5193, hsa-miR-4725-5p, hsa-miR-2467-3p, hsa-miR-1291, hsa-miR-520h, hsa-miR-552-3p, hsa-miR-361-3p, hsa-miR-6776-3p,
hsa-miR-4282, hsa-miR-6827-5p, hsa-miR-4677-3p, hsa-miR-4324, hsa-miR-5683, hsa-miR-4632-5p, hsa-miR-6845-3p, hsa-miR-6507-5p, hsa-miR-4492, hsa-miR-369-3p, hsa-miR-942-5p, hsa-miR-3176, hsa-miR-4768-5p, hsa-miR-6738-5p, hsa-miR-576-3p, hsa-miR-6765-3p, hsa-miR-4698, hsa-miR-661, hsa-miR-5690, hsa-miR-7159-5p, hsa-miR-4756-5p, hsa-miR-4722-3p, hsa-miR-4436a, hsa-miR-484, hsa-miR-521,
hsa-miR-1185-5p, hsa-miR-190b-5p, hsa-miR-6892-3p, hsa-miR-4731-3p, hsa-miR-6516-5p, hsa-miR-6891-3p, hsa-miR-6715a-3p, hsa-miR-4517, hsa-miR-6791-3p, hsa-miR-498-5p, hsa-miR-4772-3p, hsa-miR-3663-5p, hsa-miR-6832-3p, hsa-miR-4480, hsa-miR-510-5p, hsa-miR-1911-3p, hsa-miR-548h-3p, hsa-miR-362-3p, hsa-miR-6807-5p, hsa-miR-548h-5p, hsa-miR-6722-3p, hsa-miR-3936, hsa-miR-4793-5p, hsa-miR-6829-3p, hsa-miR-6075,
hsa-miR-335-3p, hsa-miR-3065-3p, hsa-miR-519c-3p, hsa-miR-548z, hsa-miR-3690, hsa-miR-5693, hsa-miR-4667-3p, hsa-miR-512-5p, hsa-miR-548ae-5p, hsa-miR-214-5p, hsa-miR-92b-3p, hsa-miR-4470, hsa-miR-557, hsa-miR-7847-3p, hsa-miR-505-3p, hsa-miR-550b-2-5p, hsa-miR-129-1-3p, hsa-miR-4759, hsa-miR-1321, hsa-miR-488-3p, hsa-miR-374a-5p, hsa-miR-4796-3p, hsa-miR-367-5p, hsa-miR-3135b, hsa-miR-548ap-3p,
hsa-miR-5589-3p, hsa-miR-5088-3p, hsa-miR-127-3p, hsa-miR-328-3p, hsa-miR-1226-3p, hsa-miR-3605-5p, hsa-miR-548az-3p, hsa-miR-6728-3p, hsa-miR-5011-5p, hsa-miR-3977, hsa-miR-6864-5p, hsa-let-7i-3p, hsa-miR-6879-5p, hsa-miR-190a-5p, hsa-miR-3652, hsa-miR-3927-3p, hsa-miR-6869-5p, hsa-miR-4433a-5p, hsa-miR-765, hsa-miR-4760-3p, hsa-miR-4701-3p, hsa-miR-4763-3p, hsa-miR-196a-5p, hsa-miR-6734-3p, hsa-miR-1237-3p,
hsa-miR-4696, hsa-miR-3942-5p, hsa-miR-513a-3p, hsa-miR-3650, hsa-miR-7-1-3p, hsa-miR-93-5p, hsa-miR-5004-3p, hsa-miR-422a, hsa-miR-665, hsa-miR-1276, hsa-miR-340-5p, hsa-miR-5681b, hsa-miR-3145-5p, hsa-miR-6501-5p, hsa-miR-4454, hsa-miR-6825-5p, hsa-miR-3074-3p, hsa-miR-335-5p, hsa-miR-25-3p, hsa-miR-7152-3p, hsa-miR-6719-3p, hsa-miR-6513-5p, hsa-miR-548e-3p, hsa-miR-19b-3p, hsa-miR-151a-3p,
hsa-miR-4433a-3p, hsa-miR-1249-5p, hsa-miR-374c-5p, hsa-miR-556-3p, hsa-miR-4446-3p, hsa-miR-6775-3p, hsa-miR-1207-5p, hsa-miR-5787, hsa-miR-1180-5p, hsa-miR-4723-5p, hsa-miR-6124, hsa-miR-3179, hsa-miR-142-3p, hsa-miR-4691-5p, hsa-miR-6133, hsa-miR-4524a-3p, hsa-miR-8076, hsa-miR-548n, hsa-miR-196b-5p, hsa-miR-378e, hsa-miR-4774-3p, hsa-miR-377-3p, hsa-miR-370-3p, hsa-miR-548ac, hsa-miR-4306,
hsa-miR-133b, hsa-miR-329-3p, hsa-miR-4644, hsa-miR-3606-3p, hsa-miR-6818-5p, hsa-miR-582-3p, hsa-miR-8485, hsa-miR-3943, hsa-miR-6781-3p, hsa-miR-6890-3p, hsa-miR-421, hsa-miR-4251, hsa-miR-378i, hsa-miR-4314, hsa-miR-766-5p, hsa-miR-3689d, hsa-miR-331-5p, hsa-miR-506-5p, hsa-miR-5703, hsa-miR-6821-3p, hsa-miR-764, hsa-miR-630, hsa-miR-548u, hsa-miR-6736-5p, hsa-miR-508-5p,
hsa-miR-128-3p, hsa-miR-3679-5p, hsa-miR-3621, hsa-miR-133a-3p, hsa-miR-5692b, hsa-miR-4662b, hsa-miR-6769b-3p, hsa-miR-3680-3p, hsa-miR-6867-3p, hsa-miR-3156-5p, hsa-miR-507, hsa-miR-6871-5p, hsa-miR-541-5p, hsa-miR-6824-5p, hsa-miR-625-3p, hsa-miR-509-5p, hsa-miR-6826-3p, hsa-miR-4791, hsa-miR-373-3p, hsa-miR-193b-5p, hsa-miR-495-5p, hsa-miR-206, hsa-miR-192-5p, hsa-miR-4269, hsa-miR-5698,
hsa-miR-548a-5p, hsa-miR-6833-3p, hsa-miR-6739-5p, hsa-miR-548ab, hsa-miR-548y, hsa-miR-302d-3p, hsa-miR-550a-5p, hsa-miR-122-5p, hsa-let-7b-5p, hsa-miR-655-3p, hsa-miR-3191-3p, hsa-miR-603, hsa-miR-6890-5p, hsa-miR-888-3p, hsa-miR-4728-5p, hsa-miR-4789-3p, hsa-miR-101-3p, hsa-miR-6889-3p, hsa-miR-4687-5p, hsa-miR-6885-3p, hsa-miR-8058, hsa-miR-4742-3p, hsa-miR-4703-5p, hsa-miR-762, hsa-miR-6883-5p,
hsa-miR-4700-3p, hsa-miR-130b-5p, hsa-miR-4256, hsa-miR-3152-5p, hsa-miR-548aw, hsa-miR-1909-3p, hsa-miR-432-5p, hsa-miR-4739, hsa-miR-218-2-3p, hsa-miR-6840-3p, hsa-miR-3913-3p, hsa-miR-6847-3p, hsa-miR-6741-3p, hsa-miR-3183, hsa-miR-519b-3p, hsa-miR-5001-5p, hsa-miR-5589-5p, hsa-miR-623, hsa-miR-3924, hsa-miR-6783-3p, hsa-miR-504-3p, hsa-miR-20b-5p, hsa-miR-520a-3p, hsa-miR-4423-5p, hsa-miR-586,
hsa-miR-548ay-3p, hsa-miR-578, hsa-miR-2681-3p, hsa-miR-3609, hsa-miR-1470, hsa-miR-4279, hsa-miR-4665-5p, hsa-miR-493-5p, hsa-miR-1247-3p, hsa-miR-874-5p, hsa-miR-4446-5p, hsa-miR-615-5p, hsa-miR-19a-3p, hsa-miR-548aq-5p, hsa-miR-7851-3p, hsa-miR-4687-3p, hsa-miR-4786-3p, hsa-miR-5008-5p, hsa-miR-629-3p, hsa-miR-4713-5p, hsa-miR-361-5p, hsa-miR-873-5p, hsa-miR-378h, hsa-miR-7704, hsa-miR-6129,
hsa-miR-6515-5p, hsa-miR-6858-3p, hsa-let-7a-2-3p, hsa-miR-3130-3p, hsa-miR-186-3p, hsa-miR-375-3p, hsa-miR-130a-3p, hsa-miR-892c-5p, hsa-miR-6786-3p, hsa-miR-378a-5p, hsa-miR-548at-3p, hsa-miR-4801, hsa-miR-204-5p, hsa-miR-218-5p, hsa-miR-2276-3p, hsa-miR-3622a-3p, hsa-miR-147a
